Organism: Homo sapiens
Source: Harmonizome dataset HPO Gene-Disease Associations
Set type: phenotype
Association: gene-phenotype associations by mapping disease genes to disease phenotypes
Measurement: association by data aggregation

Genes (17):
- SMAD4 (SMAD family member 4)
- AKT1 (AKT serine/threonine kinase 1)
- GDF2 (growth differentiation factor 2)
- EIF2AK4 (eukaryotic translation initiation factor 2 alpha kinase 4)
- FGFR3 (fibroblast growth factor receptor 3)
- PTEN (phosphatase and tensin homolog)
- ACVRL1 (activin A receptor like type 1)
- FGFR2 (fibroblast growth factor receptor 2)
- IDH1 (isocitrate dehydrogenase (NADP(+)) 1)
- IDH2 (isocitrate dehydrogenase (NADP(+)) 2)
- ENG (endoglin)
- PIK3CA (phosphatidylinositol-4,5-bisphosphate 3-kinase catalytic subunit alpha)
- TSC1 (TSC complex subunit 1)
- VHL (von Hippel-Lindau tumor suppressor)
- SLC26A2 (solute carrier family 26 member 2)
- PTH1R (parathyroid hormone 1 receptor)
- TSC2 (TSC complex subunit 2)

Gene list: hemangiomatosis
Link: http://compbio.charite.de/hpoweb/showterm?id=HP:0007461
